microRNA set: Galnt4
Species: Mus musculus
Database: miEAA, miRTarBase mature

microRNAs (10):
mmu-miR-302b-3p, mmu-miR-302d-3p, mmu-miR-295-3p, mmu-miR-294-3p, mmu-miR-291a-3p, mmu-miR-743a-3p, mmu-miR-302a-3p, mmu-miR-1958, mmu-miR-302c-3p, mmu-miR-743b-3p
